Organism: Mus musculus
Source: Gene Ontology annotations
Aspect: molecular function
Evidence codes: IEA electronic annotation; ISO sequence orthology

Genes annotated directly (1):
- Nmu (neuromedin U): enables, ISO; IEA

GO term: type 2 neuromedin U receptor binding
Binding to a type 2 neuromedin U receptor.
Identifier: GO:0031840
Parent terms: is a neuromedin U receptor binding
